# abnormal heart atrium morphology

Organism: Mus musculus
Source: Mouse Genome Informatics, Mammalian Phenotype annotations of single-gene genotypes

any structural anomaly of one or both of the two upper chambers of the heart, to which the blood returns from the circulation

Genes whose perturbation gives this phenotype (43):
- Kidins220 (kinase D-interacting substrate 220): Kidins220<tm1.2Fces>/Kidins220<tm1.2Fces> PMID:22048155
- Ltap1 (lipid transport auxiliary protein 1): 4933434E20Rik<tm1a(EUCOMM)Wtsi>/4933434E20Rik<tm1a(EUCOMM)Wtsi>
- Zmiz1 (zinc finger, MIZ-type containing 1): Zmiz1<tm1Zsu>/Zmiz1<tm1Zsu> PMID:17967885
- Map3k3 (mitogen-activated protein kinase kinase kinase 3): Map3k3<tm1Bisu>/Map3k3<tm1Bisu> PMID:10700190
- Pkp2 (plakophilin 2): Pkp2<tm1Wbm>/Pkp2<tm1Wbm> PMID:15479741
- cab (cardiac abnormality): cab/cab PMID:478289
- vsd: vsd/vsd PMID:15548583
- Nkx2-5 (NK2 homeobox 5): Nkx2-5<tm2Siz>/Nkx2-5<tm2Siz> PMID:15085192
- Jup (junction plakoglobin): Jup<tm1Kem>/Jup<tm1Kem> PMID:8954745
- Lats2 (large tumor suppressor 2): Lats2<tm1Raz>/Lats2<tm1Raz> PMID:15343267
- Heg1 (heart development protein with EGF-like domains 1): Heg1<tm1Mlkn>/Heg1<tm1Mlkn> PMID:19151727
- Zmynd11 (zinc finger, MYND domain containing 11): Zmynd11<em1(IMPC)Wtsi>/Zmynd11<em1(IMPC)Wtsi>
- Erbb2 (erb-b2 receptor tyrosine kinase 2): Erbb2<l11Jus8>/Erbb2<l11Jus8> PMID:25269082
- mt-Rnr2 (16S rRNA, mitochondrial): mt-Rnr2<m1Dwa> PMID:11106380
- Sos1 (SOS Ras/Rac guanine nucleotide exchange factor 1): Sos1<tm1Dlb>/Sos1<tm1Dlb> PMID:9030684
- Dll4 (delta like canonical Notch ligand 4): Dll4<tm1Jrt>/Dll4<tm1Jrt> PMID:15466159
- Megf8 (multiple EGF-like-domains 8): Megf8<tm1.1Ddg>/Megf8<tm1.1Ddg> PMID:24052814; Megf8<Gt(G037A09)Wrst>/Megf8<Gt(G037A09)Wrst> PMID:24052814
- Xiap (X-linked inhibitor of apoptosis): Xiap<tm1Vdr>/Xiap<tm1Vdr> PMID:22327219
- Zfpm2 (zinc finger protein, multitype 2): Zfpm2<tm1Sho>/Zfpm2<tm1Sho> PMID:10892744; Zfpm2<tm1Jml>/Zfpm2<tm1Jml> PMID:10888889
- Tie1 (tyrosine kinase with immunoglobulin-like and EGF-like domains 1): Tie1<tm1Sato>/Tie1<tm1Sato> PMID:9683559
- Tbx5 (T-box 5): Tbx5<tm1Jse>/Tbx5<tm1Jse> PMID:16870172
- Pdgfra (platelet derived growth factor receptor, alpha polypeptide): Pdgfra<tm2Sor>/Pdgfra<tm2Sor> PMID:20071345
- Dmd (dystrophin, muscular dystrophy): Dmd<mdx>/Y PMID:19535499; Dmd<mdx>/Dmd<mdx> PMID:19535499
- Plxnd1 (plexin D1): Plxnd1<tm1Joe>/Plxnd1<tm1Joe> PMID:15239958
- Myh10 (myosin, heavy polypeptide 10, non-muscle): Myh10<ehc>/Myh10<ehc> PMID:29084269
- Pitx2 (paired-like homeodomain transcription factor 2): Pitx2<tm2Sac>/Pitx2<tm2Sac> PMID:10498698; Pitx2<tm1Jfm>/Pitx2<tm1Jfm> PMID:11493526; Pitx2<tm1Jfm>/Pitx2<tm2Jfm> PMID:11493526; 1 more
- Rap1gds1 (RAP1, GTP-GDP dissociation stimulator 1): Rap1gds1<tm1Ytk>/Rap1gds1<tm1Ytk> PMID:10793158
- Th (tyrosine hydroxylase): Th<tm1Rpa>/Th<tm1Rpa> PMID:7715703; Th<tm2Rpa>/Th<tm2Rpa> PMID:7715703; Th<tm1Srt>/Th<tm1Srt> PMID:10212311
- Ate1 (arginyltransferase 1): Ate1<tm1Avar>/Ate1<tm1Avar> PMID:12098698
- Cited2 (Cbp/p300-interacting transactivator, with Glu/Asp-rich carboxy-terminal domain, 2): Cited2<tm1Bha>/Cited2<tm1Bha> PMID:15475956
- Slc8a1 (solute carrier family 8 (sodium/calcium exchanger), member 1): Slc8a1<tm1Hssh>/Slc8a1<tm1Hssh> PMID:11211878
- Rbm20 (RNA binding motif protein 20): Rbm20<em3Wguo>/Rbm20<em3Wguo> PMID:35041844
- Vac14 (Vac14 homolog (S. cerevisiae)): Vac14<Gt(RRP155)Byg>/Vac14<Gt(RRP155)Byg> PMID:23047693
- Maz (MYC-associated zinc finger protein (purine-binding transcription factor)): Maz<em#Mhll>/Maz<em#Mhll> PMID:29432158
- Isl1 (ISL1 transcription factor, LIM/homeodomain): Isl1<tm1Tmj>/Isl1<tm1Tmj> PMID:14667410
- Dlc1 (deleted in liver cancer 1): Dlc1<Gt(XE082)Byg>/Dlc1<Gt(XE082)Byg> PMID:20199662
- Myh6 (myosin, heavy polypeptide 6, cardiac muscle, alpha): Myh6<tm1Jse>/Myh6<+> PMID:8614836
- Fig4 (FIG4 phosphoinositide 5-phosphatase): Fig4<plt1>/Fig4<plt1> PMID:23047693
- Gata4 (GATA binding protein 4): Gata4<tm1Grg>/Gata4<+> PMID:22589735
- Cav3 (caveolin 3): Cav3<tm1Ncnp>/Cav3<tm1Ncnp> PMID:19535499
- Mypn (myopalladin): Mypn<tm1.1Epu>/Mypn<+> PMID:25541130
- Dnah11 (dynein, axonemal, heavy chain 11): Dnah11<iv>/Dnah11<iv> PMID:1638728
- Scn5a (sodium channel, voltage-gated, type V, alpha): Scn5a<tm1.1Iba>/Scn5a<+> PMID:30144447

Further genes annotated to more specific terms (204):
Abl1, Ace, Ackr3, Actn2, Acvr2b, Adam19, Adgrl2, Adm2, Anks6, Atg16l1, Atp11a, Atp2a2, Auts2, avc2, b2b1249Clo, b2b1297Clo, b2b1700Clo, b2b1801Clo, b2b1827Clo, b2b2025Clo, b2b2059Clo, b2b2101Clo, b2b2736Clo, b2b2821Clo, b2b386.1Clo,
b2b464Clo, b2b635Clo, b2b942Clo, b2b997Clo, B9d2, Baz1b, bd, Bmp4, Brd2, Cap2, Carm1, Casq2, Cc2d2a, Ccdc39, Ccn1, Cep290, Cert1, Cfap53, Cfc1, Chd2, Chtop, Cmya5, Cntrl, Cog6, Col4a2,
Coro1c, Cox15, Cplane1, Cplane2, Crebbp, Crkl, Ctsl, Cybb, Cyfip2, Cyp2c23, Cyp51, Dand5, Dchs1, Dhrs3, Dnaaf4, Dnah5, Drc1, Dync2h1, Egln1, Ep300, Epha3, Etv6, Fat4, Fbln1, Fbn1,
Fgf10, Fgf15, Fgf16, Fgf9, Fgfr2, Fkbp1a, Flna, Foxh1, Foxj1, Frem2, Gata5, Gdf1, Gja1, Gja5, Grk2, Gys1, H13, Has2, Hdac7, Hexim1, Hey2, Hif3a, Hras, Hsd17b7, Htr2b,
Hyal2, Ift172, Ift27, Ift74, Ift88, Ighmbp2, Invs, Irx4, Jag1, Jarid2, Kat6a, Klf3, Lbx1, Lefty1, Lefty2, Lemd2, Lmna, Ltbp1, Ly6e, Mef2c, Mgrn1, Micu2, Morc2a, Mrgprd, Mrtfa,
Mybpc3, Myl7, Myo18b, Myoz2, Ncf1, Nebl, Nipbl, Nodal, Nos3, Npat, Nr1d2, Nrp1, Nsd2, Ntf3, Ntrk3, Nub1, Osr1, Pabir1, Pard3, Pcnt, Pcsk5, Pcsk6, Pdgfrb, Pdlim7, Pds5a,
Pds5b, Pdzk1, Pierce1, Pikfyve, Pkd1, Pkd2, Plagl1, Polb, Popdc1, Popdc2, Prickle1, Prkag2, Prmt7, Psph, Ptcra, Pth1r, Ptpn11, Raf1, Robo1, Rpgrip1l, Rxra, Ryr1, Sbsn, Scn8a, Sema3a,
Sema3d, Setd5, Sh3pxd2a, Shh, Shox2, Sirt1, Smarcd3, Smg9, Speg, Srsf10, Ssr2, Tbc1d32, Tbx20, Tbx3, Tcf21, tga, Tgfb2, Tll1, Tmem94, Tnnc1, Trappc9, Trex1, Trim45, Ttn, Vcan,
Xirp2, Xpnpep1, Zic2, Zic3

Identifier: MP:0003105
Synonyms: abnormal heart atria morphology
Parent terms: is a abnormal heart morphology
Child terms with annotated genes: abnormal interatrial septum morphology (118); dilated heart atrium (48); abnormal heart right atrium morphology (47); abnormal heart left atrium morphology (21); cor triatriatum (1); abnormal heart atrium auricular region morphology (4); abnormal atrium endocardium morphology (1); abnormal atrium myocardium morphology (15); atrium cyst (1); abnormal heart atrium arrangement (23); abnormal heart atrium size (51)
